Relations of Homo sapiens GPR137B in curated interaction databases, through Pathway Commons

GPR137B interacts with APP (IntAct/BioGRID) [PMID 26960425]; DOC2A (IntAct/BioGRID) [PMID 26186194, 28514442, 33961781]; HNRNPL (BioGRID) [PMID 28611215]; NCAPD2 (IntAct/BioGRID) [PMID 26186194, 28514442, 33961781]; NCAPG (IntAct/BioGRID) [PMID 26186194, 28514442, 33961781]; NCAPH (IntAct/BioGRID) [PMID 26186194, 28514442, 33961781]; SMC2 (IntAct/BioGRID) [PMID 26186194, 28514442]; TRIM32 (IntAct/BioGRID) [PMID 32296183]; ZYG11B (IntAct/BioGRID) [PMID 26186194, 28514442].